Organism: Bos taurus
Source: Gene Ontology annotations
Aspect: biological process
Evidence codes: IEA electronic annotation

Genes annotated directly (3):
- IRX1 (iroquois homeobox 1): involved in, IEA
- IRX2 (iroquois homeobox 2): involved in, IEA
- IRX3 (iroquois homeobox 3): involved in, IEA

GO term: specification of loop of Henle identity
The process in which the loop of Henle of the kidney nephron acquires its identity.
Identifier: GO:0072086
Synonyms: specification of intermediate tubule identity
Parent terms: is a specification of nephron tubule identity; part of loop of Henle development
